GO term: GDP-L-fucose biosynthetic process
Species: Homo sapiens
Database: Gene Ontology annotations
Description: The chemical reactions and pathways resulting in the formation of GDP-L-fucose, a substance composed of L-fucose in glycosidic linkage with guanosine diphosphate.
Identifier: GO:0042350
Synonyms: GDP-L-fucose anabolism; GDP-L-fucose biosynthesis; GDP-L-fucose formation; GDP-L-fucose synthesis
Parent terms: is a nucleotide-sugar biosynthetic process; is a GDP-L-fucose metabolic process
Child terms with annotated genes: 'de novo' GDP-L-fucose biosynthetic process (3); GDP-L-fucose salvage (4)
Aspect: biological process
Evidence codes: TAS traceable author statement

Genes annotated directly: involved in, TAS (4):
FCSK FPGT GMDS SLC35C1

Further genes annotated to more specific terms (2):
- FUOM (fucose mutarotase)
- GFUS (GDP-L-fucose synthase)
